Gene list: Thromboembolism
Species: Homo sapiens
Database: Harmonizome dataset GAD Gene-Disease Associations
Association: gene-disease associations curated from genetic association studies
Measurement: genetic association by data aggregation from genome-wide association and other genetic association studies

Genes (8):
- F2 (coagulation factor II, thrombin)
- MTHFR (methylenetetrahydrofolate reductase)
- XK (X-linked Kx blood group antigen, Kell and VPS13A binding protein)
- ACE (angiotensin I converting enzyme)
- CYP2C9 (cytochrome P450 family 2 subfamily C member 9)
- GP1BA (glycoprotein Ib platelet subunit alpha)
- LPA (lipoprotein(a))
- F5 (coagulation factor V)
